Organism: Homo sapiens
Source: Probes & Drugs

Targets (4):
- MC1R (melanocortin 1 receptor): biochemical pActivity 10.35
- MC3R (melanocortin 3 receptor): biochemical pActivity 9.41
- MC4R (melanocortin 4 receptor): biochemical pActivity 9.03
- MC5R (melanocortin 5 receptor): biochemical pActivity 9.23

Compound: Ac-[Nle4,D-Phe7]-α-MSH (4-10)-NH2
